GOBP_MAGNESIUM_ION_HOMEOSTASIS
Mus musculus, MSigDB 2026.2.Mm, GO biological process

magnesium ion homeostasis

Exact source: GO:0010960

Members (17):
- Ank3 (ankyrin 3, epithelial)
- Cnnm1 (cyclin M1)
- Cnnm2 (cyclin M2)
- Cnnm3 (cyclin M3)
- Cnnm4 (cyclin M4)
- Edn3 (endothelin 3)
- Enpp1 (ectonucleotide pyrophosphatase/phosphodiesterase 1)
- Kcna1 (potassium voltage-gated channel, shaker-related subfamily, member 1)
- Kel (Kell metallo-endopeptidase)
- Mtss1 (MTSS I-BAR domain containing 1)
- Pth (parathyroid hormone)
- Pthlh (parathyroid hormone-like peptide)
- Slc41a1 (solute carrier family 41, member 1)
- Tmem94 (transmembrane protein 94)
- Trmt10a (tRNA methyltransferase 10A)
- Trpm7 (transient receptor potential cation channel, subfamily M, member 7)
- Xk (X-linked Kx blood group antigen, Kell and VPS13A binding protein)
